Set: FAM169A
Species: Homo sapiens
Database: Harmonizome dataset Pathway Commons Protein-Protein Interactions
Description: family with sequence similarity 169, member A.  (NCBI Entrez Gene Database, 26049)
Link: http://www.ncbi.nlm.nih.gov/gene/26049
Set type: interacting protein
Association: protein-protein associations from low-throughput or high-throughput protein-protein interaction data
Measurement: association by data aggregation

Genes (37):
KRT1 SMPDL3A FN1 LMNA SAFB2 ERVK-10 CNMD MACF1 SERTAD3 RRP1B UBC QDPR APOC1 C1QA FGA PTPN5 TNS3 APOA1 IGKC PDE4B ROBO3 MOCOS HBA2 C1QC DNTT
ABCA6 TTR SACK1C NLRP1 CP TXNDC2 APOC3 SPEF2 CLU SETX KRT16 KRT9
